# NR5A1 (nuclear receptor subfamily 5 group A member 1)

Organism: Homo sapiens
Source: ChEA3 tissue library, upper GI
Content: genes co-expressed with the factor in samples of this tissue

Co-expressed genes (300):
OR56A4, RP11-597K23.1, OR1D3P, RP11-140I16.2, RPL17P12, RPS3AP2, HNRNPCL3, CRYBA4, HMGB1P47, SAGE2P, GXYLT1P2, RP11-322A17.3, SPATA31A5, RP11-113D6.9, HSPE1P20, GPR33, RP11-144C9.1, CTD-2343P13.1, SOCS5P5, OR11J2P, TYRL, OR10T2, EIF4A1P3, HMGN1P5, FDPSP4,
RP11-814M22.2, RP11-565J7.1, OR2W2P, AC003045.1, RPSAP25, RP11-557F20.2, AC114755.7, OR7E31P, CTAGE12P, AC016734.2, RP11-345J4.1, RPS3P1, RP11-432M8.15, CTC-479C5.6, CTD-2320J21.1, RP11-318I4.2, AC004062.2, MTND2P7, SMARCE1P7, FEM1AP1, NEK4P3, OR8H3, OR2L9P, RP11-362B23.1, MUPP,
CTD-2272G21.3, GAPDHP75, SSMEM1, RP11-84O12.3, ACOD1, RPS2P28, RP11-44K6.5, RP11-23J9.3, MTCO2P9, NRBF2P2, RPS27P26, MTCO3P28, ACOT12, CTC-394G3.1, OR7E8P, PDCL3P7, CTA-85E5.7, OR4U1P, MTND2P19, IGHVII-74-1, U82670.9, RPS2P25, C1GALT1P3, AC009518.2, SDAD1P3,
RP11-137P24.5, RP11-158C21.2, SMARCE1P3, MARK2P9, OR4A49P, DUX4L28, KRT8P28, MSANTD2P1, RP11-453O22.1, CCNB1IP1P3, RP11-123J14.4, OR4C9P, OR5M3, KRTAP4-11, MTND5P13, GM2AP2, RP11-96J15.1, RP4-669B10.6, RP11-396C23.3, GTF3AP1, OR7E18P, RP11-339D20.1, RP11-1006G14.5, NF1P7, AC104057.1,
RP11-320A16.1, OR6K2, OR4D1, DUX4L31, RP11-480G7.2, OR8K5, TRAV41, NOBOX, OR2L8, PABPC1P2, RP11-54C4.2, SEPTIN7P4, OR10H5, LTV1P1, MTCO3P20, INSL5, RP11-132J14.3, HNRNPH3P1, SLC25A51P3, ELOCP28, SPATA31D2P, CTD-3105H18.5, MTCYBP23, RP11-720N19.1, RP11-683L23.6,
RP11-144H23.2, RBM17P1, PSMA8, RP11-357G3.1, RP11-159K7.1, TRAV9-1, OR4G3P, AE000658.30, RP11-666O2.5, OR2AF1P, RP11-395L14.13, RP11-192C21.3, AKAP17BP, RP13-685P2.8, RP11-1217F2.22, GTF3AP6, SPATA31F2P, RP11-34P1.4, SPATA31E3P, BOLA3P4, IGLJCOR18, RP11-149F8.4, RP11-30K9.7, CTD-2593A12.3, CLIC4P2,
GAPDHP48, RPL7P45, CBX1P5, CT476828.21, CT476828.5, HLA-T, RP11-563H6.1, RP11-24M17.5, AQP8, KRT18P35, ARL2BPP6, AC079199.2, TBC1D21, CTD-2526L21.3, RP11-78F17.3, CTC-499B15.1, MTCO2P17, RP11-79J24.1, FRG2FP, RP11-95I19.2, OR7E11P, RP11-439K3.4, RP11-127H13.1, NDUFB4P4, ATP6V1G1P6,
TRBVB, DPPA5P4, OR11H7, B3GNTL1P1, IGHVIII-44, RP11-496I2.7, RP11-66B24.3, RP11-576N17.4, RP1-107N3.1, PTP4A1P3, RP3-435K13.1, RAD17P2, AC005522.6, AC064853.3, RP11-793H13.12, RP11-580J4.1, RP11-548K12.4, RCC2P3, KRTAP10-2, KRTAP4-7, OR52J3, SLC20A1P2, ACTR6P1, RP11-270B14.1, RP11-467N20.6,
VN1R33P, MARK2P11, RPL19P20, RP11-507K13.4, RPL7P16, RP3-358H7.1, OR4C13, OR7C1, NIP7P2, OR5BJ1P, RP11-690C23.5, OR4D7P, RP4-799G3.1, NDUFA3P6, RP11-492L8.1, PRLH, ABCB10P4, BRWD1P1, RP11-769N22.2, RPL23AP56, TRMT112P7, RP11-87N24.1, RP11-804M7.2, SNRPBP1, RP1-57E3.1,
RP11-294C11.7, IGHV3-16, OR4A40P, TEKTL1, OR13C5, AC003958.6, TMTC3, AP000351.4, E2F6P3, CTB-56J15.1, RP11-288D15.1, RP11-526D8.7, RP5-1121H13.1, THAP12P1, OR4K6P, RP11-363E6.1, CTD-2228K2.2, TRIM51BP, PDCL3P1, MTCYBP6, GABRA6, AHCYP5, IGHVII-30-43, RPSAP4, RP11-684B2.3,
RPL23AP71, AC073465.1, OR7E155P, CTA-331F8.1, AC079355.1, AC005255.6, PTX4, MRPS21P7, PDLIM1P1, RP11-882I15.1, OR8K2P, TRIM51EP, KRT18P51, TRIM53BP, CD1E, GOLGA8EP, MTND5P22, RP11-185N2.1, RP11-546B8.1, AC073476.1, RP11-402D21.3, RP11-267C16.2, RP11-354B3.1, C2CD3, CST5,
RP11-570J4.2, KIR2DL1, RP11-757O6.7, CTD-2045M21.1, AP000343.1, OR13C6P, KARS1P3, HTR3C, PRAMEF18, NDUFB4P8, AP000889.1, GNRHR2, RP11-447H19.2, MTCO1P1, RP11-605F14.2, AC109815.2, AHCYP3, RPS5P7, ERP29P1, RP11-403B2.3, RP11-339F13.2, MTND6P16, HSPA4, RPL21P50, SCGB1D4
